GO term: ATP generation from poly-ADP-D-ribose
Species: Xenopus laevis
Database: Gene Ontology annotations
Description: The process of generating ATP in the nucleus from poly-ADP-D-ribose. Nuclear ATP generation is required for extensive chromatin remodeling events that are energy-consuming.
Identifier: GO:1990966
Parent terms: is a macromolecule metabolic process; is a ATP metabolic process
Aspect: biological process
Evidence codes: ISS sequence or structural similarity

Genes annotated directly (1):
- parp1.L (poly(ADP-ribose) polymerase 1 L homeolog): acts upstream of or within, ISS
